Phenotype: Palpebral fissure narrowing on adduction
Species: Homo sapiens
Database: Human Phenotype Ontology gene annotations
Identifier: HP:0000661
Parent terms: is a Blepharophimosis

Genes with this phenotype in their diseases (2):
- MAFB (MAF bZIP transcription factor B): Duane retraction syndrome 3 with or without deafness (OMIM:617041)
- SALL4 (spalt like transcription factor 4): Duane-radial ray syndrome (OMIM:607323)
